# HSPB6

Organism: Homo sapiens
Source: miEAA, miRTarBase mature

microRNAs (18):
hsa-miR-1231 hsa-miR-1909-3p hsa-miR-29b-1-5p hsa-miR-3120-5p hsa-miR-320a-3p hsa-miR-4271 hsa-miR-4533 hsa-miR-4725-3p hsa-miR-4747-5p hsa-miR-5196-5p hsa-miR-6132 hsa-miR-6511b-5p hsa-miR-656-5p hsa-miR-6722-3p hsa-miR-6780b-5p hsa-miR-6783-5p hsa-miR-6811-5p hsa-miR-6836-5p
